# peptidyl-threonine dephosphorylation

Organism: Mus musculus
Source: Gene Ontology annotations
Aspect: biological process
Evidence codes: IMP mutant phenotype; ISO sequence orthology

The removal of phosphoric residues from peptidyl-O-phospho-L-threonine to form peptidyl-threonine.

Genes annotated directly (1):
- Dusp1 (dual specificity phosphatase 1): involved in, IMP PMID:8221888

Genes annotated directly: involved in, ISO (9):
Dusp18, Dusp5, Pdp1, Pdp2, Ppm1b, Ppm1d, Ppm1e, Ppm1g, Ppp2ca

Identifier: GO:0035970
Parent terms: is a protein dephosphorylation
